# abnormal ethmoid bone morphology

Organism: Mus musculus
Source: Mouse Genome Informatics, Mammalian Phenotype annotations of single-gene genotypes

any structural anomaly of the single midline facial bone that separates the nasal cavity from the brain, located at the roof of the nose between the two orbits; it is cubical in shape, relatively lightweight because of its spongy construction, and contributes to the anterior cranial fossa

Genes whose perturbation gives this phenotype (3):
- Gsc (goosecoid homeobox): Gsc<tm1Pgr>/Gsc<tm1Pgr> PMID:9533949
- Hspg2 (perlecan (heparan sulfate proteoglycan 2)): Hspg2<tm1Ref>/Hspg2<tm1Ref> PMID:10579729
- Zeb1 (zinc finger E-box binding homeobox 1): Zeb1<Tw>/Zeb1<Tw> PMID:11776395

Further genes annotated to more specific terms (5):
Aldh1a3, Apaf1, Ccn2, Hyal2, Nipbl

Identifier: MP:0000100
Synonyms: abnormal ethmoidal bone morphology
Parent terms: is a abnormal viscerocranium morphology
Child terms with annotated genes: absent ethmoid bone (3); abnormal ethmoturbinate morphology (2); small ethmoid bone (2); abnormal cribriform plate morphology (2)
